developmental and epileptic encephalopathy 97
Rattus norvegicus, Alliance of Genome Resources disease annotations

A developmental and epileptic encephalopathy characterized by onset of seizures in the first months of life that has material basis in heterozygous mutation in the CELF2 gene on chromosome 10p14.

Identifier: DOID:0070383
Synonyms: DEE97; early infantile epileptic encephalopathy 97
Parent terms: is a autosomal dominant disease; is a developmental and epileptic encephalopathy
Evidence codes: IEA electronic annotation

Associated genes (1):
- Celf2 (CUGBP, Elav-like family member 2): implicated via orthology, IEA based on CELF2 (Hsa)
